Organism: Rattus norvegicus
Source: Gene Ontology annotations
Aspect: biological process
Evidence codes: ISO sequence orthology

Genes annotated directly (1):
- Klf5: acts upstream of or within, ISO

GO term: positive regulation of transcription by transcription factor localization
Any process that activates or increases the frequency, rate or extent of DNA-dependent transcription using a mechanism that involves the localization of a transcription factor.
Identifier: GO:0061586
Parent terms: is a intracellular protein localization; is a positive regulation of DNA-templated transcription
